# Signaling by LTK in cancer

Organism: Homo sapiens
Source: Harmonizome dataset Reactome Pathways 2024
Set type: pathway
Association: protein-pathway associations from curated pathways
Measurement: association by literature curation

Genes (7):
CLIP1 MAPK1 MAPK3 PIK3CA PIK3CB PIK3R1 PIK3R2

Link: https://reactome.org/PathwayBrowser/#/R-HSA-9842640
